# GO0005788 endoplasmic reticulum lumen

Organism: Mus musculus
Source: miEAA, miRWalk GO mature

microRNAs (15):
mmu-let-7b-5p, mmu-miR-124-3p, mmu-miR-125b-5p, mmu-miR-149-5p, mmu-miR-15a-5p, mmu-miR-181a-5p, mmu-miR-223-3p, mmu-miR-24-3p, mmu-miR-297a-5p, mmu-miR-301b-3p, mmu-miR-30e-5p, mmu-miR-340-5p, mmu-miR-34b-5p, mmu-miR-425-5p, mmu-miR-9-5p
